Cynomys leucurus: curated Gene Ontology annotations
Source: UniProt-GOA
Evidence codes: ISS sequence or structural similarity

mitochondrial inner membrane (cellular component, GO:0005743)
- MT-CYB (Cytochrome b): located in, ISS
